microRNA set: dendrite extension
Species: Homo sapiens
Database: miEAA, miRPathDB GO Biological process mature

microRNAs (1):
hsa-miR-376c-3p
